GO term: regulation of G1/S transition of mitotic cell cycle
Species: Saccharomyces cerevisiae S288C
Database: Gene Ontology annotations
Description: Any signaling pathway that modulates the activity of a cell cycle cyclin-dependent protein kinase to modulate the switch from G1 phase to S phase of the mitotic cell cycle.
Identifier: GO:2000045
Parent terms: is a regulation of mitotic cell cycle phase transition; is a regulation of cell cycle G1/S phase transition
Regulates: regulates G1/S transition of mitotic cell cycle
Child terms with annotated genes: positive regulation of G1/S transition of mitotic cell cycle (17); negative regulation of G1/S transition of mitotic cell cycle (7)
Aspect: biological process
Evidence codes: IEA electronic annotation

Genes annotated directly (2):
- CLN1 (cyclin CLN1): involved in, IEA
- CLN2 (cyclin CLN2): involved in, IEA

Further genes annotated to more specific terms (22):
BRE1, CCR4, CDC25, CHL1, CLB1, CLB2, CLB5, CLB6, CLN3, CYS4, DCR2, DDC1, DOT1, GID8, MSA1, RAD6, RAD9, RIE1, SDA1, WHI3, WHI5, XRN1
